Relations of Homo sapiens BRICD5 in curated interaction databases, through Pathway Commons

BRICD5 interacts with ABCA2 (BioGRID) [PMID 33961781]; ADAM10 (BioGRID) [PMID 33961781]; ADAM15 (BioGRID) [PMID 33961781]; ADAM21 (BioGRID) [PMID 33961781]; ADGRA3 (BioGRID) [PMID 33961781]; ADGRF1 (BioGRID) [PMID 33961781]; ADGRG1 (BioGRID) [PMID 33961781]; ADGRG6 (BioGRID) [PMID 33961781]; APLP2 (BioGRID) [PMID 33961781]; AQP6 (IntAct/BioGRID) [PMID 32296183]; ARL13B (IntAct/BioGRID) [PMID 32296183]; ARSK (BioGRID) [PMID 33961781]; ATP12A (BioGRID) [PMID 33961781]; ATRIP (BioGRID) [PMID 33961781]; B4GALNT1 (BioGRID) [PMID 33961781]; B4GALT3 (BioGRID) [PMID 33961781]; BDNF (BioGRID) [PMID 33961781]; BIK (IntAct/BioGRID) [PMID 32296183]; C6orf120 (BioGRID) [PMID 33961781]; CACNA2D1 (BioGRID) [PMID 33961781]; CACNA2D2 (BioGRID) [PMID 33961781]; CADM4 (BioGRID) [PMID 33961781]; CANT1 (BioGRID) [PMID 33961781]; CANX (BioGRID) [PMID 33961781]; CD151 (BioGRID) [PMID 33961781].
BRICD5 interacts with CD69 (IntAct/BioGRID) [PMID 32296183]; CD79A (IntAct/BioGRID) [PMID 32296183]; CELSR1 (BioGRID) [PMID 33961781]; CHRNA5 (BioGRID) [PMID 33961781]; CHST14 (BioGRID) [PMID 33961781]; CLEC2D (IntAct/BioGRID) [PMID 32296183]; CLRN1 (IntAct/BioGRID) [PMID 32296183]; CLSTN1 (BioGRID) [PMID 33961781]; CNNM1 (BioGRID) [PMID 33961781]; CNNM3 (BioGRID) [PMID 33961781]; CNPY3 (BioGRID) [PMID 33961781]; CPE (BioGRID) [PMID 33961781]; CREB3L1 (IntAct/BioGRID) [PMID 32296183]; CRELD2 (BioGRID) [PMID 33961781]; CRLF1 (BioGRID) [PMID 33961781]; DAG1 (BioGRID) [PMID 33961781]; DCBLD2 (BioGRID) [PMID 33961781]; DDX39A (BioGRID) [PMID 32393512]; DGCR2 (BioGRID) [PMID 33961781]; DNAJC12 (BioGRID) [PMID 33961781]; DNAJC3 (BioGRID) [PMID 33961781]; ECE1 (BioGRID) [PMID 33961781]; EFNB1 (BioGRID) [PMID 33961781]; EGFR (BioGRID) [PMID 33961781]; ENTPD2 (BioGRID) [PMID 33961781].
BRICD5 interacts with ENTPD6 (BioGRID) [PMID 33961781]; EPHA1 (BioGRID) [PMID 33961781]; EPHA7 (BioGRID) [PMID 33961781]; EPHB4 (BioGRID) [PMID 33961781]; ERO1B (BioGRID) [PMID 33961781]; EXTL3 (BioGRID) [PMID 33961781]; FAM131B (BioGRID) [PMID 33961781]; FAM210A (BioGRID) [PMID 33961781]; FAM3C (BioGRID) [PMID 33961781]; FKBP7 (IntAct/BioGRID) [PMID 32296183]; FURIN (BioGRID) [PMID 33961781]; GALNS (BioGRID) [PMID 33961781]; GALNT12 (BioGRID) [PMID 33961781]; GALNT14 (BioGRID) [PMID 33961781]; GALNT18 (BioGRID) [PMID 33961781]; GALNT5 (BioGRID) [PMID 33961781]; GANAB (BioGRID) [PMID 33961781]; GAS6 (BioGRID) [PMID 33961781]; GMPPB (BioGRID) [PMID 33961781]; GPAT4 (BioGRID) [PMID 33961781]; GPC4 (BioGRID) [PMID 33961781]; GPRC5C (BioGRID) [PMID 33961781]; GPX8 (BioGRID) [PMID 33961781]; HFE (BioGRID) [PMID 33961781]; HHLA2 (IntAct/BioGRID) [PMID 32296183].
BRICD5 interacts with HLA-C (BioGRID) [PMID 33961781]; HLA-E (BioGRID) [PMID 33961781]; HLA-F (BioGRID) [PMID 33961781]; HS6ST2 (BioGRID) [PMID 33961781]; HSD17B13 (IntAct/BioGRID) [PMID 32296183]; HSPA5 (BioGRID) [PMID 33961781]; HSPG2 (BioGRID) [PMID 33961781]; HYAL2 (BioGRID) [PMID 33961781]; ICAM3 (IntAct/BioGRID) [PMID 32296183]; IFNGR2 (IntAct/BioGRID) [PMID 32296183]; IFNLR1 (IntAct/BioGRID) [PMID 32296183]; IL27RA (IntAct/BioGRID) [PMID 32296183, 33961781]; ITFG1 (BioGRID) [PMID 33961781]; ITGA2 (BioGRID) [PMID 33961781]; ITGA4 (BioGRID) [PMID 33961781]; ITGA6 (BioGRID) [PMID 33961781]; ITGA7 (BioGRID) [PMID 33961781]; ITGAV (BioGRID) [PMID 33961781]; ITGB4 (BioGRID) [PMID 33961781]; ITGB5 (BioGRID) [PMID 33961781]; JAG2 (BioGRID) [PMID 33961781]; KIR2DL3 (IntAct/BioGRID) [PMID 32296183]; KLRC1 (IntAct/BioGRID) [PMID 32296183]; KREMEN2 (BioGRID) [PMID 33961781]; LDLR (BioGRID) [PMID 33961781].
BRICD5 interacts with LMLN (BioGRID) [PMID 33961781]; LMNA (BioGRID) [PMID 24623722]; LOXL2 (BioGRID) [PMID 33961781]; LRFN1 (BioGRID) [PMID 33961781]; LRFN3 (BioGRID) [PMID 33961781]; LRIG2 (BioGRID) [PMID 33961781]; LRP11 (BioGRID) [PMID 33961781]; LRP12 (BioGRID) [PMID 33961781]; LRRC25 (IntAct/BioGRID) [PMID 32296183]; LRRC4C (IntAct/BioGRID) [PMID 32296183]; LSR (BioGRID) [PMID 33961781]; MAN1B1 (BioGRID) [PMID 33961781]; MAN2A1 (BioGRID) [PMID 33961781]; MET (BioGRID) [PMID 33961781]; METRN (BioGRID) [PMID 33961781]; METRNL (BioGRID) [PMID 33961781]; MGAT5 (BioGRID) [PMID 33961781]; MR1 (BioGRID) [PMID 33961781]; MRM1 (IntAct/BioGRID) [PMID 32296183]; MST1R (BioGRID) [PMID 33961781]; MTIF3 (IntAct/BioGRID) [PMID 32296183]; MUC1 (IntAct/BioGRID) [PMID 32296183]; MYORG (BioGRID) [PMID 33961781]; NAGLU (BioGRID) [PMID 33961781]; NECTIN2 (BioGRID) [PMID 33961781].
BRICD5 interacts with NEMP1 (IntAct/BioGRID) [PMID 32296183]; NMU (BioGRID) [PMID 33961781]; NOMO1 (BioGRID) [PMID 33961781]; NOMO3 (BioGRID) [PMID 33961781]; NOTCH2 (BioGRID) [PMID 33961781]; NT5E (BioGRID) [PMID 33961781]; NXPE3 (BioGRID) [PMID 33961781]; OAF (BioGRID) [PMID 33961781]; OS9 (BioGRID) [PMID 33961781]; PCSK6 (BioGRID) [PMID 33961781]; PEX3 (BioGRID) [PMID 33961781]; PGAP2 (BioGRID) [PMID 33961781]; PISD (BioGRID) [PMID 33961781]; PLEKHO1 (IntAct/BioGRID) [PMID 32296183]; PLXNA1 (BioGRID) [PMID 33961781]; PLXNA2 (BioGRID) [PMID 33961781]; PLXNA3 (BioGRID) [PMID 33961781]; PLXNB2 (BioGRID) [PMID 33961781]; POGLUT2 (BioGRID) [PMID 33961781]; POMGNT2 (BioGRID) [PMID 33961781]; POTEE (BioGRID) [PMID 33961781]; POTEF (BioGRID) [PMID 33961781]; PPTC7 (BioGRID) [PMID 33961781]; PRF1 (BioGRID) [PMID 33961781]; PSCA (BioGRID) [PMID 32296183].
BRICD5 interacts with PTP4A2 (BioGRID) [PMID 33961781]; PVR (IntAct/BioGRID) [PMID 32296183]; RDH11 (BioGRID) [PMID 33961781]; ROR2 (BioGRID) [PMID 33961781]; SCARA3 (BioGRID) [PMID 33961781]; SCARB1 (BioGRID) [PMID 33961781]; SCN3B (IntAct/BioGRID) [PMID 32296183]; SCPEP1 (BioGRID) [PMID 33961781]; SDK2 (BioGRID) [PMID 33961781]; SEL1L (BioGRID) [PMID 33961781]; SEMA4B (BioGRID) [PMID 33961781]; SFXN5 (BioGRID) [PMID 33961781]; SGCB (IntAct/BioGRID) [PMID 32296183, 33961781]; SGPL1 (IntAct/BioGRID) [PMID 32296183]; SIGLEC9 (IntAct/BioGRID) [PMID 32296183]; SIL1 (BioGRID) [PMID 33961781]; SLAMF6 (IntAct/BioGRID) [PMID 32296183]; SLC18A1 (IntAct/BioGRID) [PMID 32296183]; SLC18A2 (IntAct/BioGRID) [PMID 32296183]; SORT1 (IntAct/BioGRID) [PMID 32296183]; SPINT1 (BioGRID) [PMID 33961781]; SYNE4 (IntAct/BioGRID) [PMID 25416956]; TAP1 (BioGRID) [PMID 33961781]; TAPBP (BioGRID) [PMID 33961781]; TIMMDC1 (BioGRID) [PMID 33961781].
BRICD5 interacts with TM9SF2 (BioGRID) [PMID 33961781]; TMEM131 (BioGRID) [PMID 33961781]; TMEM131L (BioGRID) [PMID 33961781]; TMEM132A (BioGRID) [PMID 33961781]; TMEM234 (IntAct/BioGRID) [PMID 32296183]; TMEM248 (IntAct/BioGRID) [PMID 32296183]; TMEM30A (BioGRID) [PMID 33961781]; TMEM67 (BioGRID) [PMID 33961781]; TMEM79 (IntAct/BioGRID) [PMID 32296183]; TMPRSS2 (IntAct/BioGRID) [PMID 32296183]; TMX2 (IntAct/BioGRID) [PMID 32296183]; TNFSF9 (BioGRID) [PMID 33961781]; TSPAN3 (BioGRID) [PMID 33961781]; TTC13 (BioGRID) [PMID 33961781]; TTC17 (BioGRID) [PMID 33961781]; UBE3C (BioGRID) [PMID 33961781]; ULBP3 (BioGRID) [PMID 33961781]; UXS1 (BioGRID) [PMID 33961781].